Organism: Saccharomyces cerevisiae S288C
Source: Gene Ontology annotations
Aspect: molecular function
Evidence codes: ISA sequence alignment; RCA reviewed computational analysis

Genes annotated directly (1):
- COQ6 (putative N,N-dimethylaniline monooxygenase COQ6): enables, RCA (part of biosynthetic process; occurs in cytosol; has input 2-hexaprenyl-6-methoxyphenol; has input hydron; has input dioxygen); RCA (part of biosynthetic process; occurs in cytosol; has input hydron; has input dioxygen; has input information biomacromolecule); ISA PMID:12721307

GO term: 2-octaprenyl-6-methoxyphenol hydroxylase activity
Catalysis of the reaction: 2-methoxy-6-(all-trans-octaprenyl)phenol + H+ + NADPH + O2 = 2-methoxy-6-all-trans-octaprenyl-1,4-benzoquinol + H2O + NADP+.
Identifier: GO:0008681
Parent terms: is a oxidoreductase activity, acting on paired donors, with incorporation or reduction of molecular oxygen, NAD(P)H as one donor, and incorporation of one atom of oxygen
